# Amoxapine

Organism: Homo sapiens
Source: Harmonizome dataset DrugBank Drug Targets
Set type: drug
Association: protein-drug associations by manual literature curation
Measurement: association by literature curation

A dibenzooxazepine compound having a chloro substituent at the 2-position and a piperazin-1-yl group at the 11-position. (Chemical Entities of Biological Interest Ontology, CHEBI_2675)

Genes (46):
- ADRA1A (adrenoceptor alpha 1A)
- ADRA1B (adrenoceptor alpha 1B)
- ADRA1D (adrenoceptor alpha 1D)
- ADRA2A (adrenoceptor alpha 2A)
- ADRA2B (adrenoceptor alpha 2B)
- ADRA2C (adrenoceptor alpha 2C)
- CHRM1 (cholinergic receptor muscarinic 1)
- CHRM2 (cholinergic receptor muscarinic 2)
- CHRM3 (cholinergic receptor muscarinic 3)
- CHRM4 (cholinergic receptor muscarinic 4)
- CHRM5 (cholinergic receptor muscarinic 5)
- CYP2D6 (cytochrome P450 family 2 subfamily D member 6 (gene/pseudogene))
- DRD1 (dopamine receptor D1)
- DRD2 (dopamine receptor D2)
- DRD3 (dopamine receptor D3)
- DRD4 (dopamine receptor D4)
- GABRA1 (gamma-aminobutyric acid type A receptor subunit alpha1)
- GABRA2 (gamma-aminobutyric acid type A receptor subunit alpha2)
- GABRA3 (gamma-aminobutyric acid type A receptor subunit alpha3)
- GABRA4 (gamma-aminobutyric acid type A receptor subunit alpha4)
- GABRA5 (gamma-aminobutyric acid type A receptor subunit alpha5)
- GABRA6 (gamma-aminobutyric acid type A receptor subunit alpha6)
- GABRB1 (gamma-aminobutyric acid type A receptor subunit beta1)
- GABRB2 (gamma-aminobutyric acid type A receptor subunit beta2)
- GABRB3 (gamma-aminobutyric acid type A receptor subunit beta3)
- GABRD (gamma-aminobutyric acid type A receptor subunit delta)
- GABRE (gamma-aminobutyric acid type A receptor subunit epsilon)
- GABRG1 (gamma-aminobutyric acid type A receptor subunit gamma1)
- GABRG2 (gamma-aminobutyric acid type A receptor subunit gamma2)
- GABRG3 (gamma-aminobutyric acid type A receptor subunit gamma3)
- GABRP (gamma-aminobutyric acid type A receptor subunit pi)
- GABRQ (gamma-aminobutyric acid type A receptor subunit theta)
- HRH1 (histamine receptor H1)
- HRH4 (histamine receptor H4)
- HTR1A (5-hydroxytryptamine receptor 1A)
- HTR1B (5-hydroxytryptamine receptor 1B)
- HTR2A (5-hydroxytryptamine receptor 2A)
- HTR2B (5-hydroxytryptamine receptor 2B)
- HTR2C (5-hydroxytryptamine receptor 2C)
- HTR3A (5-hydroxytryptamine receptor 3A)
- HTR6 (5-hydroxytryptamine receptor 6)
- HTR7 (5-hydroxytryptamine receptor 7)
- ORM1 (orosomucoid 1)
- SLC6A2 (solute carrier family 6 member 2)
- SLC6A3 (solute carrier family 6 member 3)
- SLC6A4 (solute carrier family 6 member 4)

Link: http://www.drugbank.ca/drugs/DB00543
